Organism: Homo sapiens
Source: Harmonizome dataset GeneRIF Biological Term Annotations
Set type: biological term
Association: gene-biological term associations from literature-supported statements describing functions of genes
Measurement: association by literature curation

Genes (9):
HSP90AA1, GUCY1B1, XRCC1, GUCY1B2, GUCY1A2, GPSM2, TGFB1, CCT7, GUCY1A1

Gene list: sgc
